GO term: camera-type eye photoreceptor cell differentiation
Species: Danio rerio
Database: Gene Ontology annotations
Description: The process in which a relatively unspecialized cell acquires the specialized features of a photoreceptor cell in a camera-type eye.
Identifier: GO:0060219
Parent terms: is a eye photoreceptor cell differentiation; part of neural retina development; part of retina morphogenesis in camera-type eye
Child terms with annotated genes: retinal cone cell differentiation (15); camera-type eye photoreceptor cell fate commitment (2); retinal rod cell differentiation (10)
Aspect: biological process
Evidence codes: IBA biological aspect of ancestor; IGI genetic interaction; IMP mutant phenotype

Genes annotated directly (9):
- dctn1a (dynactin subunit 1a): acts upstream of or within, IGI with ZFIN:ZDB-MRPHLNO-090608-4, ZFIN:ZDB-MRPHLNO-100617-2 PMID:20412557
- dctn1b (dynactin subunit 1b): acts upstream of or within, IGI with ZFIN:ZDB-MRPHLNO-090608-4, ZFIN:ZDB-MRPHLNO-100617-2 PMID:20412557
- gdf6a (growth differentiation factor 6a): acts upstream of or within, IGI with tbx2b PMID:24681822
- prom1a (prominin 1a): involved in, IBA
- rx1 (retinal homeobox gene 1): acts upstream of or within, IGI with ZFIN:ZDB-MRPHLNO-060109-2, ZFIN:ZDB-MRPHLNO-060109-4, ZFIN:ZDB-MRPHLNO-100423-2, ZFIN:ZDB-MRPHLNO-100423-3 PMID:19210961; IMP PMID:19210961
- rx2 (retinal homeobox gene 2): acts upstream of or within, IGI with ZFIN:ZDB-MRPHLNO-060109-2, ZFIN:ZDB-MRPHLNO-060109-4, ZFIN:ZDB-MRPHLNO-100423-2, ZFIN:ZDB-MRPHLNO-100423-3 PMID:19210961
- tbx2b (T-box transcription factor 2b): acts upstream of or within, IGI with gdf6a PMID:24681822; IMP PMID:24681822
- znf644a (zinc finger protein 644a): acts upstream of or within, IGI with ZFIN:ZDB-MRPHLNO-100524-9, ZFIN:ZDB-MRPHLNO-161116-1 PMID:27546533; IMP PMID:27546533
- znf644b (zinc finger protein 644b): acts upstream of or within, IGI with ZFIN:ZDB-MRPHLNO-100524-9, ZFIN:ZDB-MRPHLNO-161116-2 PMID:27546533

Further genes annotated to more specific terms (18):
mafba cacna2d4b synj1 toporsa ush1c rpgrb sigmar1 nr2e3 med27 insm1a pax6a med24 ush2a cacna2d4a chd7 eys rpgrip1 ttll11
